microRNA set: Naa15
Species: Mus musculus
Database: miEAA, NPInter mature

microRNAs (23):
mmu-miR-103-3p, mmu-miR-107-3p, mmu-miR-1298-5p, mmu-miR-133a-3p, mmu-miR-133b-3p, mmu-miR-1906, mmu-miR-1934-5p, mmu-miR-19a-3p, mmu-miR-214-3p, mmu-miR-224-5p, mmu-miR-28a-3p, mmu-miR-335-3p, mmu-miR-466f-3p, mmu-miR-467a-3p, mmu-miR-467b-3p, mmu-miR-467d-3p, mmu-miR-467e-3p, mmu-miR-467f, mmu-miR-669d-5p, mmu-miR-669m-3p, mmu-miR-686, mmu-miR-707, mmu-miR-761
